hereditary sensory and autonomic neuropathy type 1
Homo sapiens, Rat Genome Database disease ontology annotations

A hereditary sensory and autonomic neuropathy characterized by slowly progressing, prominent, predominantly distal sensory loss and autonomic disturbances with juvenile or adult onset and autosomal dominant inheritance.

Identifier: DOID:0070162
Synonyms: hereditary sensory and autonomic neuropathy type I; hereditary sensory neuropathy type 1; hereditary sensory neuropathy type I; HSAN1; HSN1
Parent terms: is a hereditary sensory and autonomic neuropathy; is a autosomal dominant disease
Child terms with annotated genes: hereditary sensory and autonomic neuropathy type 1A (1); hereditary sensory neuropathy type 1F (1); hereditary sensory neuropathy type 1D (1); hereditary sensory and autonomic neuropathy type 1C (1); hereditary sensory neuropathy type 1E (1)
Evidence codes: IAGP association of genotype and phenotype

Genes annotated directly (1):
- SPTLC1 (serine palmitoyltransferase long chain base subunit 1): IAGP from ClinVar PMID:11242106; IAGP from ClinVar PMID:11242114; IAGP from ClinVar PMID:15037712; 9 more

Further genes annotated to more specific terms (4):
ATL1, ATL3, DNMT1, SPTLC2
